NIF3L1
Homo sapiens, miEAA, NPInter mature

microRNAs (11):
- hsa-miR-4267
- hsa-miR-495-3p
- hsa-miR-345-5p
- hsa-miR-181a-2-3p
- hsa-miR-1537-3p
- hsa-miR-96-3p
- hsa-miR-1272
- hsa-miR-455-3p
- hsa-miR-518c-3p
- hsa-miR-29a-3p
- hsa-miR-1257
